Relations of Homo sapiens DOK2 in curated interaction databases, through Pathway Commons

DOK2 interacts with ABL1 (BioGRID/HPRD) [PMID 9478921, 12777393, 15831486]; ACAP2 (IntAct/BioGRID) [PMID 31980649]; ACTB (IntAct/BioGRID) [PMID 31980649]; ACTBL2 (IntAct/BioGRID) [PMID 31980649]; ACTG1 (IntAct/BioGRID) [PMID 31980649]; AKAP12 (IntAct/BioGRID) [PMID 31980649]; APPL1 (IntAct/BioGRID) [PMID 25814554]; ARPC2 (IntAct/BioGRID) [PMID 31980649]; ASF1B (IntAct/BioGRID) [PMID 17353931]; BCLAF1 (IntAct/BioGRID) [PMID 31980649]; CAPZA1 (IntAct/BioGRID) [PMID 31980649]; CAPZA2 (IntAct/BioGRID) [PMID 31980649]; CAPZB (IntAct/BioGRID) [PMID 31980649]; CCDC6 (BioGRID) [PMID 11470823]; CENPM (IntAct/BioGRID) [PMID 26186194, 28514442]; CFLAR (IntAct/BioGRID) [PMID 17353931]; CLNS1A (IntAct/BioGRID) [PMID 31980649]; COPRS (IntAct/BioGRID) [PMID 31980649]; COQ8A (IntAct/BioGRID) [PMID 28514442, 33961781]; CORO1B (IntAct/BioGRID) [PMID 31980649]; CORO1C (IntAct/BioGRID) [PMID 31980649]; CRK (IntAct/BioGRID) [PMID 25814554]; CRKL (IntAct/BioGRID) [PMID 25814554]; CSK (BioGRID) [PMID 15831486]; DBN1 (IntAct/BioGRID) [PMID 31980649].
DOK2 interacts with DNAJB11 (IntAct/BioGRID) [PMID 17353931]; DNPEP (BioGRID) [PMID 33961781]; DOK1 (BioGRID) [PMID 10822173]; DOK3 (IntAct/BioGRID) [PMID 25814554]; DPP7 (IntAct/BioGRID) [PMID 31980649]; DVL2 (BioGRID) [PMID 34299191]; EGFR (BioGRID/HPRD) [PMID 10508618]; EIF3M (IntAct/BioGRID) [PMID 31980649]; EIF4B (IntAct/BioGRID) [PMID 31980649]; EPO (IntAct) [PMID 17353931]; ERH (IntAct/BioGRID) [PMID 31980649]; EVI2A (IntAct/BioGRID) [PMID 26186194, 28514442]; FAM120B (IntAct/BioGRID) [PMID 28514442, 33961781]; FLNA (IntAct/BioGRID) [PMID 31980649]; FN3K (BioGRID) [PMID 33961781]; FYN (BioGRID) [PMID 15831486]; H2BC10 (IntAct) [PMID 31980649]; H2BC12 (IntAct/BioGRID) [PMID 31980649]; H2BC12L (IntAct/BioGRID) [PMID 31980649]; H2BC13 (IntAct/BioGRID) [PMID 31980649]; H2BC14 (IntAct/BioGRID) [PMID 31980649]; H2BC15 (IntAct/BioGRID) [PMID 31980649]; H2BC18 (IntAct/BioGRID) [PMID 31980649]; H2BC4 (IntAct) [PMID 31980649]; H2BC5 (IntAct/BioGRID) [PMID 31980649].
DOK2 interacts with H2BC6 (IntAct) [PMID 31980649]; H2BC7 (IntAct) [PMID 31980649]; H2BC8 (IntAct) [PMID 31980649]; H2BC9 (IntAct/BioGRID) [PMID 31980649]; HCK (HPRD) [PMID 10428862]; HSPA4L (IntAct/BioGRID) [PMID 17353931]; HSPB1 (IntAct/BioGRID) [PMID 31980649]; HVCN1 (IntAct/BioGRID) [PMID 26186194, 28514442]; IL4R (HPRD) [PMID 9697832, 10856136]; INPP5D (BIND/BioGRID/HPRD) [PMID 10822173, 17043143]; IQCF1 (BioGRID) [PMID 26186194, 33961781]; IVNS1ABP (IntAct/BioGRID) [PMID 31980649]; KIFBP (IntAct/BioGRID/HPRD) [PMID 16189514, 31515488]; LANCL2 (IntAct/BioGRID) [PMID 28514442, 33961781]; LCK (IntAct/BioGRID/HPRD) [PMID 10799545, 15831486, 25814554]; LIMA1 (IntAct/BioGRID) [PMID 31980649]; LYN (HPRD) [PMID 10428862]; MAPK1 (BioGRID) [PMID 33961781]; MINDY3 (IntAct/BioGRID) [PMID 28514442, 33961781]; MTMR14 (IntAct/BioGRID) [PMID 31980649]; MVP (IntAct/BioGRID) [PMID 31980649]; MYCBP (IntAct/BioGRID) [PMID 31980649]; MYO1C (IntAct/BioGRID) [PMID 31980649]; NCEH1 (BioGRID) [PMID 33961781]; NCK1 (IntAct/BioGRID/HPRD) [PMID 10428862, 10508618, 11689432].
DOK2 interacts with NCK2 (IntAct/BioGRID) [PMID 28514442, 33961781]; OTUD4 (IntAct/BioGRID) [PMID 31980649]; PALM (BioGRID) [PMID 33961781]; PCM1 (BioGRID) [PMID 11470823]; PDK4 (BioGRID) [PMID 33961781]; PLCG1 (IntAct/BioGRID) [PMID 28514442, 33961781]; PLEKHO1 (IntAct/BioGRID) [PMID 28514442, 33961781]; PLPBP (IntAct/BioGRID) [PMID 31980649]; POT1 (IntAct/BioGRID) [PMID 21044950]; PRKN (BioGRID) [PMID 35256949]; PRPF31 (IntAct/BioGRID) [PMID 31980649]; PRPS1 (IntAct/BioGRID) [PMID 31980649]; PRPS2 (IntAct/BioGRID) [PMID 31980649]; PRPSAP1 (IntAct/BioGRID) [PMID 31980649]; PRPSAP2 (IntAct/BioGRID) [PMID 31980649]; PSMD10 (IntAct/BioGRID) [PMID 17353931]; PXN (HPRD) [PMID 12777393]; RAB10 (IntAct/BioGRID) [PMID 17353931]; RASA1 (BIND/BioGRID/HPRD) [PMID 9478921, 9697832, 10358772, 10428862, 10508618, 10822173]; RBM10 (IntAct/BioGRID) [PMID 31980649]; RET (BioGRID/HPRD) [PMID 11470823]; RIOK1 (IntAct/BioGRID) [PMID 31980649]; RPS21 (IntAct/BioGRID) [PMID 31980649]; RSBN1 (BioGRID) [PMID 33961781]; SHC1 (BioGRID) [PMID 10822173].
DOK2 interacts with SNRPD1 (IntAct/BioGRID) [PMID 31980649]; SNRPD2 (IntAct/BioGRID) [PMID 31980649]; SNRPE (IntAct/BioGRID) [PMID 31980649]; SNRPF (IntAct/BioGRID) [PMID 31980649]; SPIN1 (IntAct/BioGRID) [PMID 31980649]; SPINDOC (IntAct/BioGRID) [PMID 31980649]; SPOP (IntAct/BioGRID) [PMID 17353931]; SRC (BioGRID/HPRD) [PMID 10428862, 15831486]; STAT3 (IntAct/BioGRID) [PMID 25814554]; STK38L (IntAct/BioGRID) [PMID 31980649]; TCF25 (IntAct/BioGRID) [PMID 31980649]; TEK (BioGRID/HPRD) [PMID 9764820, 11689432]; THRAP3 (IntAct/BioGRID) [PMID 31980649]; TMEM184B (BioGRID) [PMID 33961781]; TMEM38A (IntAct/BioGRID) [PMID 26186194, 28514442, 33961781]; TMOD3 (IntAct/BioGRID) [PMID 31980649]; TXK (IntAct/BioGRID) [PMID 32296183]; USP15 (IntAct/BioGRID) [PMID 31980649]; VARS1 (IntAct/BioGRID) [PMID 31980649]; VCP (IntAct/BioGRID) [PMID 31980649]; YES1 (IntAct/BioGRID) [PMID 32296183]; ZNRD2 (IntAct/BioGRID) [PMID 17353931].